cell part (part 1 of 2)
Homo sapiens, Harmonizome dataset COMPARTMENTS Experimental Protein Localization Evidence Scores

Any constituent part of a cell, the basic structural and functional unit of all organisms. (Gene Ontology, GO_0044464)

Set type: cellular component
Association: protein-cellular component associations by integrating evidence from experimental studies
Measurement: association by data aggregation

Genes (6238):
MAP1B, RRP1, GOLGB1, NASP, HNRNPM, GOLM2, ZFPL1, SRRM1, RPA2, SLTM, CANX, BTF3, GRSF1, BCAP31, NOLC1, GORASP2, RRP1B, SCAF4, KTN1, THRAP3, G3BP2, SON, PDIA3, GOLGA2, KHDRBS1,
TUFM, CARS1, SF3A1, PABPC4, SERBP1, CS, HSPA9, NR1D2, PCNT, SAFB, SMARCC1, HSPD1, USP10, FXR1, CHCHD2, NUDC, HDGF, SNW1, GPKOW, KRI1, HNRNPK, HNRNPC, CALB2, HBP1, GATAD2A,
HDAC1, PDCL3, CFAP410, SARNP, ATP5F1B, CMTM2, DIABLO, BARHL2, KIF4B, KIF4A, PRPF4, TMPO, NOP58, SHMT2, JUN, NCAPH, NONO, TKT, RALY, CAST, GCN1, DTNBP1, HNRNPUL1, KIF11, TMEM87A,
NELFA, RCN2, PRPF19, TPR, TOMM20, NUMA1, GOPC, UTP6, PSMF1, CACYBP, SP1, ZC3H15, CREB1, API5, LGALS1, HSP90B1, ACAT1, DDX21, PRPF40A, RECQL, S100A6, NES, MTA2, ETFA, ETFB,
EIF4G2, EIF4G1, KIF20A, SDF4, PPP1R8, TOMM70, EBNA1BP2, SCAF8, KHSRP, LRPPRC, HP1BP3, APOA4, LRRC59, PHB2, LUC7L3, MCM4, SART1, MDH2, COX20, DDX42, CCN4, RNH1, MRPL45, QRICH1, SEPTIN9,
ST13, RBM12, SOX9, TRAP1, CRYAB, AKAP1, CDK5RAP2, DNMT3A, ARGLU1, CCNT1, RRBP1, PPM1G, ATF7IP, CNTN5, CFAP97, PDS5A, PDS5B, ADPRS, TCOF1, ITGAE, NLRP14, PHACTR3, RAD9A, ERGIC1, GSDMC,
CAMKK2, CAMKK1, LPCAT2, LPCAT1, DLEC1, ALPL, ETHE1, PSMB3, VPS13A, TMEM165, KRR1, ZNF830, SUGCT, DENND2B, ST7, LIF, RPL12, FUBP1, MTARC2, TTC27, OBSCN, SORBS2, PDSS2, FKBP14, BCLAF1,
MAP1S, EPB41L3, PCNA, PCNP, ILF2, LMX1A, TGS1, G3BP1, PCSK7, CNRIP1, SKA1, PPP1R13B, JPT2, XRCC1, OPTN, BPNT1, SERPINB5, KLHDC3, RIPK2, PDCL, ACTN1, BEX3, ACTN4, EZR, SPDL1,
KYAT1, COX5B, SLC35F4, MMAA, ALG5, RDM1, ZNF655, ZNF384, PC, CFAP157, LGMN, APEH, SLC25A31, RIMKLA, STOM, SMU1, MPHOSPH10, ANAPC2, ANAPC4, PSMD10, EXOSC10, CALU, RFC2, TRIM8, TRIM3,
DCXR, THRA, FMR1, CALCOCO1, CALCOCO2, MRPS9, SOS1, GNMT, SMARCC2, YBX1, YBX3, RIF1, FRYL, HNRNPA0, CTSB, CTSF, EMD, PDPR, TMEM94, UBA3, UBA1, PHF20, GLUL, POGZ, IP6K1,
NFKBIE, USP14, SUPT5H, FXR2, RHBDD3, KLC4, CHCHD3, ZNF519, ZNF514, NDE1, PLPBP, INTS10, TXN2, YWHAE, CHST12, PLD1, SCO1, BCORL1, DBR1, RUSC1, CAMSAP1, RBM26, RBM27, RBM25, RBM22,
EPHA6, LSMEM1, RRM1, TXNL1, SRSF11, NECTIN3, GFM2, DCTN6, KCMF1, USP36, TEFM, HNRNPR, CLYBL, MAP4, DAAM1, PDHX, AARS1, PPHLN1, FAHD1, UBTF, CDCA2, RELA, ZNF592, ZNF598, GLO1,
TTC19, EPG5, WAPL, AADAT, PCM1, RTRAF, TUT4, TACO1, PHF3, BMS1, DOCK2, PPP1R14A, OCIAD2, TEKT2, FOS, SEC14L5, IL18, VPS26C, LTA4H, AKR1B1, NUP153, MAPK1, MAPK6, SYAP1, CCDC181,
GPRIN2, DDHD2, RAB29, CSRNP2, BUB3, TMEM131, INPP4B, RPS25, RPS20, RPS21, GLG1, CAGE1, USF3, VHL, CDKN3, KCTD20, APBB1, APBB2, WDR3, WDR1, DIAPH3, ACOD1, ATP6V1E1, DDI2, RFC5,
CBX5, ERCC3, ERCC5, PFKM, OXA1L, CKAP5, ITSN1, PCMT1, SH2D4A, PHAF1, ARG1, ABL1, FASN, HNRNPD, KCNF1, CTBP1, CD99L2, EPS15L1, GART, GARS1, TCIRG1, YRDC, ABTB1, RPS6KB1, POLR3E,
POLR3B, POLR3C, GLT1D1, SCRN2, SLC6A14, HMGCS1, CALHM3, ACO2, TMEM69, IGFALS, PDXDC1, ZNF544, RARS1, PCYT2, PTGES3, CCAR1, C3orf18, TIGD1, TIGD7, NOP14, EPRS1, SCML1, CDHR3, NOP53, ZNF789,
CNKSR1, CNKSR3, TBC1D12, CACTIN, TTI2, AHR, LAPTM4A, UHRF2, KNL1, FAM50A, AAMDC, FHL2, FTH1, KLHL7, SYNE2, UBQLN2, FLNA, PRKCSH, PSMD8, PSMD4, PSMD7, TCEANC, HDAC2, HDAC9, CMC2,
HDHD5, CEBPE, ATP2C1, RARG, RSL1D1, NMT1, ODF2L, PLAA, ZC3H14, RNF111, ZC3H18, DHX9, B2M, NOP2, LRPAP1, MUS81, PLRG1, ADNP, PUM3, SECISBP2L, ZNF3, CDR2L, BRD1, ZSCAN1, VIL1,
SUPT20H, SRRM2, ARHGAP28, GALK1, SCAF11, GNA12, OGDH, H3-3A, LRRC41, LRRC46, FNDC1, PWWP2B, ODAD3, KASH5, CITED2, NANS, CGRRF1, RPA1, REC8, CHMP2B, NCAPG2, FOXP1, YAF2, VCF2, CCDC59,
FBXO38, ACBD3, ACBD5, RNF19B, CCDC6, WDHD1, LMNB1, MRPS28, MRPS22, ZNHIT6, ATP5ME, ME2, CLPP, CLPB, NHERF1, KRT13, MEPCE, KCNC2, COL11A1, FUS, SMARCE1, CLK4, LYSMD3, SPATA32, PRP4K,
ZNF470, KPNA5, FRS3, B4GALT1, PPP2R1B, HSPB1, TAF7, TAF5, TAF1, TSPAN33, PDCD5, HDLBP, ARFGEF1, KARS1, PDCD11, ATP5IF1, VAPB, VAPA, CFAP95, PRPF8, BAG2, BAG3, NAP1L1, FZD6, USO1,
TARBP1, PSPC1, PTPA, TBC1D23, AK1, TBCB, SLC24A1, EXOSC9, NOC2L, IFI16, LRRFIP1, TFIP11, SUN2, H3C10, USP22, CARD8, PARN, DDX5, DDX1, ZNF217, IPO5, NIFK, RAD21, JPH4, SLITRK3,
TST, ARMCX3, FUT8, SFN, NOP56, LTAP1, PIN1, ZC3H4, NUP88, APOL6, LCP1, TESK2, PKM, H3-4, CEP170, NCAPG, MIS18A, CD81, BNIP3L, HARS2, PTBP1, CACNA2D3, LONP1, RCC1, GRAP2,
NDUFAF1, NDUFAF2, MAVS, FOXP3, DNAJB4, EVC, TJAP1, UQCRQ, PTPN1, C10orf95, AKAP8L, PSMA5, SYNRG, UBR2, ZNF821, LRIG3, ZNF317, TEX35, GSTP1, FAM114A2, AHSA1, TOMM6, MCRS1, TGM2, EIF3I,
EIF3E, EIF3F, MKKS, DIDO1, POLR1F, ATP6V1C1, PPP1R37, RBM8A, TTF1, ANXA1, ANXA3, PYGL, PGM2, CDC27, CDC26, BICRAL, SLC38A10, ESF1, USPL1, ZC3HAV1L, TARDBP, IFT54, MMP15, CDAN1, GPRC5A,
TSC1, AMACR, CALD1, CSTF2, SYMPK, UCHL1, FLNB, ICA1L, TXN, EPS15, PRCC, ACAP2, LPP, GALNT2, WDR27, IGF2BP2, KIF1C, NSFL1C, R3HCC1, BOD1L1, PJVK, ASMTL, UPF3B, XPO5, SESN2,
MSL1, TBL3, PDE8A, MED8, AFP, TET2, PRDX4, PRDX1, AXIN2, ACADM, ACAD9, SMARCB1, FXYD5, TSC2, RCN1, OGFOD2, RASGRF1, NCS1, POLR1A, ECHS1, SUGP1, EEF1AKMT3, PFKFB3, SETD5, RRM2B,
TP53, FARS2, RBFOX2, FBXL4, PITRM1, TOMM22, ERAP2, IDH3B, FLOT2, SERHL2, BSDC1, EXOC7, EXOC4, SSH3, ZNF766, ANKRD40, RBM33, RBM38, MCMBP, SLC10A3, FAM9B, SPAG9, POFUT3, TMEM132C, TMEM39A,
HIC2, ZNF263, MRM2, IBTK, RAD51, INTS6, INTS4, INTS8, MPP3, SPTB, SURF2, SURF6, CCDC136, VPS50, MAP2K4, BDNF, KDM5D, GYS1, ETV4, IKZF3, CPLANE2, CDR2, LUZP1, GOLIM4, THSD1,
DPYSL2, TMC3, MLF2, CFLAR, RSPH3, LARP4B, KIAA1191, VCP, PBX1, MRPL28, CHD1L, TSHZ1, DGLUCY, DENND6B, CTPS1, WRAP53, CEP126, TTC1, MCPH1, GRPEL1, BRF2, RRP15, CMTR1, ERC1, CDK16,
GINM1, TBC1D4, SPEN, GNAS, PTCD3, UBE2I, WWC1, RNF6, RNF2, LARP4, LMLN, ZNF695, RUVBL1, TIMMDC1, ZNF347, NUDT15, LGI3, TBC1D22B, BRCA2, SUSD6, GTPBP4, GTPBP8, PLK4, POLQ, SMS,
PCGF5, MAGED1, STC2, SGTA, TRIM46, TRIM42, HMGN3, CPSF6, GCC1, ZNF354B, WWTR1, SGO2, GABPA, TIMM9, KCNE5, ADAMTS20, CIC, MTA1, BACH1, RPS6KA2, CD74, NQO1, CANT1, IGF2BP3, TDRKH,
PER3, RPUSD3, CTDP1, FSCN1, NLRP10, SMCR8, ZSCAN20, ABHD14A, ASCC3, TACC1, TACC3, KIF20B, MKI67, RPL35, RPL30, ATF1, ATF2, GPI, SNRNP27, SAMM50, WRNIP1, EPS8, DNTTIP2, GADL1, HAS3,
NAA16, UBE2C, EIF5, MKX, HIBADH, ADGB, HDIP1, TNFAIP1, ANKRD34A, ARHGEF10, PRMT2IP, RBM6, RBM5, COA3, FBLN1, TOP6BL, ZNF185, MRE11, BORCS5, ALPK2, FLII, ARHGAP11A, SFXN3, CCT8, CTNNB1,
DLAT, FABP2, SEC61B, DOCK3, EP300, PPP4R3A, MED12, EIF5A, RAF1, CLCC1, HEXIM1, MSN, DRAP1, ZNF48, CDC45, RCCD1, NUDT6, MEF2D, RPLP1, SLC16A3, PQBP1, LRCH3, GARIN2, OGG1, FAM174C,
FASTKD4, RNF44, NCOR2, NCOR1, CCN2, HADHA, FAM3C, MICOS10, SHC2, PSMC6, MARCHF7, ZNF800, NME8, MATR3, MCM7, MCM6, MCM2, TMF1, WTAP, C8orf48, P4HA2, P4HA1, MRPL50, NF2, ATXN2,
SYNJ2BP, KPTN, NIBAN2, SNRPA1, USF1, TBX19, CCNB1, LIMA1, TCF7L2, DDO, CASP8, AKT3, SPACA9, LINC02693, HROB, BLZF1, TNKS, PDLIM7, PDLIM3, BKGD, QKI, PPFIA1, RTN4, HGS, RAMAC,
KIAA1671, RPAP3, OSBP, FIRRM, CRBN, SPATA31F1, SRFBP1, HOMER3, BTD, ATXN2L, PRMT5, THAP11, FLYWCH1, ADA, H2AC8, CELF1, PLCG1, GNL2, MTDH, MADD, SLC46A1, ZNF200, PASK, GLYR1, PALB2,
NSMAF, BPGM, CEP63, MRPL41, TSPOAP1, SLC26A8, TRIP4, ARFGAP2, NPM1, ESS2, BYSL, VWA5B1, BNIP3, EGFR, WDR81, USP25, USP24, ADAMTS1, ARHGEF1, TERF2IP, C1orf56, ZNF507, RACGAP1, ZBTB2, CUL4B,
IMMT, SLC60A2, MAPRE1, RNF216, ENAH, MED24, SEPTIN2, YARS1, ALDH4A1, HMGXB3, LAX1, ZCCHC8, ZCCHC7, TUT7, CHADL, ARID3B, AKT1S1, PLEC, FNBP1, FNBP4, APOOL, NR3C1, RBM10, RBM17, RBM15,
MVP, CYB5R3, RBBP6, SOX6, TGOLN2, ARHGEF40, STAU2, CRTC2, CD2, RPL22L1, GOLGA1, GOLGA3, GOLGA4, GOLGA5, ZNF287, RAD23B, RCOR1, LDHB, DNM1L, AIP, LRGUK, XPNPEP1, EIF2B2, EIF2B3, MYBL1,
MYBL2, SRPX2, SRSF7, SRSF6, TIPARP, PLPP4, ZNF326, PIGY, ATG2B, SWT1, CRYZ, AKAP4, AKAP8, AKAP9, DNAJC8, DNAJC2, MECP2, CDK5RAP3, BAD, NUCLEOLIN, NCSTN, ARHGDIA, TANC2, ERBB2, SHC1,
AHNAK, FRMD5, FRMD6, DPF2, GPALPP1, GMEB1, DIPK1A, ZRANB3, ZRANB2, AAK1, SNRPA, PRKAG2, ZDHHC18, DNAI1, HINT1, MOSPD3, HDX, ARFGAP1, U2AF1, U2AF2, ACTL9, TXLNG, RALGPS2, MIER1, PPP2R5D,
PPP2R5E, CAPN14, SYNJ2, CDX2, OAS3, CCDC81, POMP, RPS10, RPS14, PTPRE, IFT20, GAPVD1, DMPK, RC3H1, WDR37, WDR31, MBD4, REXO1, SLC25A13, CCDC15, ZNF280A, COX6B1, IRF9, ZBTB11, SERTAD2,
SERTAD4, BID, PPP1R42, PARK7, FOSL2, IDH3A, VIM, FBXO44, AGA, CSDE1, COL1A1, CD44, NSDHL, SUB1, CLGN, FCER2, MEOX1, HSP90AB1, POLR2F, POLR2A, ITFG1, SIN3A, TAB3, TAB1, ANKIB1,
AMPH, SIM2, ICE2, PRKCA, PPIL2, YJU2, RPL14, TOMM34, RPL10, RPL19, GPATCH1, MORF4L2, TBL1XR1, PI4K2B, UBXN7, ANLN, SSBP1, SF3A3, ZNF23, RANBP3, CAPRIN1, SLC9A5, PLCB3, COG6, PAK1IP1,
MNAT1, CREB3L1, DUS2, IWS1, OSCP1, RNF20, MARS1, CNOT3, RNMT, CCDC124, DTYMK, TCF20, PSME3, MTFR1L, CDKN2A, CYP4V2, ZNF862, GSR, XRN2, PABPC1, KIAA0586, PCK2, THOC1, WIPF2, RBM48,
PPM1K, GINS3, AP3B2, SPAG7, NFKBIA, NUCB2, IL1R2, CDC50A, SAMD15, FMR1NB, DDX18, ARMC10, TERB2, COPE, PM20D2, GPR132, HAL, RESF1, LRRC71, RAI14, PNPLA1, SFPQ, WBP11, TMEM115, MYO18A,
WDR93, SOAT1, SMC5, LTV1, ANKRD13A, SLC41A3, TXNRD1, MCM3, CCDC47, CCDC40, COASY, CDKL5, CDKL3, PCMTD1, CARMIL1, TOR1AIP1, KIFAP3, LAMTOR1, STRN3, GPSM2, ANAPC16, ANAPC11, PILRB, HADH, KGD4,
MRPS30, TAF15, FH, NKAP, CSK, CLOCK, KAT6A, TYW3, SPATA20, SCAMP2, GOLM1, HSP90AA1, RAB3C, PDCD6IP, ACTL6B, HSPA6, HSPA5, LIFR, KHDC4, CEP89, SRPK1, SRPK2, PES1, TMEM44, TMEM43,
GCA, NUTF2, PRPF40B, SEPHS1, PAPOLA, ZSCAN30, CYP51A1, FSAF1, IARS2, USP47, RPS6, RPS8, RPL24, ATG7, ZMYM3, GTF2I, LPIN2, NUP35, SLC1A5, MIPEP, CREBBP, SF3B1, SF3B2, NSMCE4A, CWC25,
CFAP119, UQCC4, RGP1, KRT80, CCDC137, STX18, TECR, UFL1, CNP, AHNAK2, RSBN1L, OTUD5, OTUD3, SPIB, RAD17, PLEKHA3, UBN2, CC2D1A, STUB1, CAPN1, SEPTIN12, PRRC2C, CDV3, BCL11A, FKBP4,
FKBP3, C9orf78, BRIX1, HPS3, ARID1A, SUDS3, MRTFB, EIF4H, EFNB1, PI4KB, OXSR1, SND1, RPL10L, USP2, PSPH, MYO5C, GBP5, KNOP1, STAT1, HTATSF1, ALDOA, ALDOB, ZNF70, ZNF76, CPS1,
SPATS2, PHF20L1, NSRP1, ITGA3, ITGA5, ITGA7, UFSP2, INKA2, ITGAX, ITGAV, SLC36A4, RLF, CRTAP, CPEB4, SRBD1, OPA3, AAAS, SAGE1, AAGAB, ZNF112, PRKAR2B, ITGA2B, PHACTR4, PHACTR2, OGFR,
TIMM44, ERGIC2, ERGIC3, SPG21, GSDMA, DLGAP5, FBXL14, OIP5, PTPN18, PTPN12, PTPN14, LYAR, TRAPPC6B, FOXS1, CHMP7, CHMP5, TDG, LRRC27, CIP2A, LRRC23, MPDU1, LRRC20, FBXL9P, LPCAT4, LPCAT3,
TAGLN, CCDC174, CCDC175, BBOF1, EBP, SEC61A1, RAB3GAP2, RAB3GAP1, SGSM3, KDM1A, KDM1B, BTG2, BTG1, SRD5A3, GGA1, GGA2, FHOD1, PSMB7, PSMB5, PSMB4, PSMB2, TRIML2, NACC1, SH3KBP1, EVI2B,
FOXN2, SNAP91, PIMREG, CIBAR1, SYCE1, TP53I3, RALBP1, ZNF839, LRIF1, SLC17A9, SLC17A5, ITCH, COBLL1, HOXB13, IFT81, PPP3CA, GPATCH2, MTCH2, MTARC1, SMPD2, BRIP1, TTC28, TTC24, TTC23, ENO3,
SRRD, MCL1, SORBS1, SORBS3, ODC1, FKBP15, FKBP11, FBXO11, CCDC71, STEEP1, RADX, RMI2, UNC5C, CCP110, SDR42E1, ALOX12B, EPB41L5, ACSS3, ACSS2, GSDME, LRRN1, ZBTB7B, DKK1, C14orf119, DNPH1,
UFD1, ILF3, BOC, DENND2D, PPP1R26, NGLY1, ZCCHC24, OTULIN, ANKS1A, ADAM17, U2AF1L4, NDEL1, SP140L, TC2N, FAM151B, FAM151A, CDC34, CDC37, PGLS, CCNA2, DYNC1I2, SKA3, SKA2, PPP1R13L, PYY,
LAMB1, LAMB3, LAMB2, MPHOSPH9, MPHOSPH8, MPHOSPH6, ASTN2, MGA, ADSS2, SAMD4A, SAMD4B, ZW10, RSRC1, RSRC2, ARHGAP40, NUP107, CDC42EP3, CDC42EP2, CDC42EP1, CDC42EP4, ABI1, TESC, IL24, TIMP1, CLINT1,
ADCY6, ADCY3, ADCY9, CLBA1, XRCC5, XRCC4, XRCC6, MEIS3, MEIS2, MEIS1, C20orf96, ELAC2, MACROH2A2, ADCY10, BHMT, MCCC1, ACACB, ZDHHC3, LHPP, GLT8D1, REG1A, REG1B, OSR1, BCL6, BCL3,
NPEPL1, CLMN, MTM1, SERPINB8, SERPINB1, SERPINB3, FAM76B, EXD3, EXD2, ELP5, ELP2, SPRYD4, SPRYD7, KLHDC4, KLHDC1, HDDC2, HDDC3, SPATA12, C11ORF48, CSTPP1, HFE, KCNJ5-AS1, ZNF213, GPR142, SLC7A6,
RIN2, MMS19, ZNF419, ZNF415, GLIPR2, ZNRD2, POU4F3, ACTN2, HEMK2, ABLIM1, GPR157, ARB2A, GSTZ1, SPART, NAPEPLD, CRYZL1, NAT9, TMEM258, LYSET, SIPA1L2, SLC35F5, SLC35F2, MPC1, TSPAN12, TSPAN14,
TSPAN15, TMUB1, SYNCRIP, MMAB, ALG8, PDXK, ALG2, TRAPPC14, KLHL17, KLHL18, SLK, MEAF6, NOTCH3, DYNLT2B, RAPGEF1, RAPGEF3, SNRPD3, SNRPD2, NMBR, IFT43, IFT46, PIERCE1, CAPS2, ADIPOR2, MARK4,
MARK3, IGBP1, TPD52L2, TPD52L1, EFCAB11, EFCAB13, EFCAB14, WDR13, WDR12, WDR17, WDR18, FAM204A, USP9X, SPMIP3, NKX6-1, KCTD10, KCTD17, KCTD18, H6PD, SLC25A30, CHMP6, EEIG2, EEIG1, AGPS, C8orf33,
CFAP418, SSRP1, C3orf62, GPC2, GPC5, GPC6, NSD2, ALDH3A1, EDC4, ATXN3L, MYO19, ANAPC5, ANAPC7, PSMD14, PSMD13, PSMD12, RTF2, NMI, LEUTX, MOB2, NHSL3, CHPF, DHX29, ZFHX4, DENND10,
RAB27B, PABIR2, CYP2D6, DHX40, TRIM2, TRIM5, TRIM7, PPA2, NUP62, SIPA1, RMND1, PPAT, CCDC171, NFYB, NLE1, SKIL, CYTH1, CYTH3, DPH3, SPAST, PAH, TAF4B, DCT, TRPT1, ARCN1,
AEN, CEP128, EIF4EBP1, YBEY, INTS11, RILPL1, RILPL2, C16orf46, LYPD5, RGS5, RGS7, FSD1L, CDK2AP2, MRPS7, MRPS5, IFI30, FAT3, LSM6, AKR7A2, MARCHF10, PLCD3, PLCD1, H1-4, H1-2, SOS2,
CAB39, BCL2L14, BCL2L13, BCL2L12, GTF2H1, ALDH1B1, RYK, BLOC1S6, SLC38A5, SLC38A7, SLC38A6, SLC38A9, NCOA3, NCOA6, NCOA7, NCOA5, CISH, SREK1, ERG, CBLL1, ERH, RTL5, DEXI, IDI1, IPMK,
UBXN10, UBXN11, FCHSD1, FCHSD2, HIGD2B, MESD, OSTM1, FANCG, FANCE, FANCL, ADGRD1, HOXA3, HOXA2, CIAO3, MTX1, LIAS, ATP10D, CDPF1, WWP1, TPI1, CTSH, CTSA, CTSV, AFF4, UBA5,
PWP2, PWP1, PHF23, RPAIN, PNO1, GPR61, RPAP2, POGK, SDS, PRUNE2, IP6K2, ACOT13, NFKBID, BLTP2, DLX5, GATAD1, PDGFC, VAV1, TP63, PYGO1, PYGO2, FERMT2, DNAAF10, WDR91, SYNGR2,
USP6NL, USP11, USP15, USP18, INPP1, UBAC2, UBAC1, RHBDD2, RPL7A, CHCHD7, CHCHD5, ZNF512, ZNF510, ZNF516, HNMT, TMTC2, TSPYL4, TSPYL2, XIRP1, VWF, GARRE1, B4GALNT4, C18orf32, FOXP4, NRP1,
STRAP, UBL4A, SIGLEC10, KIFC2, KIFC1, PROS1, NCKAP5L, TNKS2, HS6ST1, HS6ST2, AGAP2, BASP1, YWHAH, YWHAB, YWHAG, FCRLB, CHST11, CHST10, ROCK2, LRRC7, MORN4, PLD2, RRP8, DOCK1, ZNF75D,
ACSBG2, TNFRSF12A, SCNN1D, TSLIG3B, SCUBE2, SMIM14, PPIG, PPID, PPIB, FGF1, DCPS, PTHLH, THEMIS2, TPPP3, PIR, ANKRD52, ANKRD50, KBTBD7, KBTBD4, KBTBD2, FAM91A1, RBM23, RBM28, ARL3, ARL2,
ARL6, RRM2, TSR3, TSR2, NECTIN1, PIDD1, RWDD2A, SLC4A7, SLC4A3, SLC4A2, DCTN2, DCTN3, KNTC1, BROX, MXRA7, IGSF3, ITGB2, ITGB5, ITGB7, ITGB8, SLC37A1, KCNA10, NRDE2, MAP3K20, ALDH5A1,
SPTY2D1, TCTA, CASD1, BLTP3B, RNASEH2A, RNASEH2B, NEIL1, AHI1, C1QBP, RAD54L, ABCB1, ABCB7, ABCB6, ABCB8, SNRNP200, GADD45B, ZYG11B, ZNF276, ZNF275, ZNF274, CTXN1, MAML2, MAML1, HERC3, HERC6,
PRR33, SHFL, MKNK2, OSBP2, LRP4, STIM1, STIM2, MAP2, MAP7, CAMLG, PTPN23, SERPINI1, FANK1, C6orf132, EBPL, TOM1L2, ANKMY1, ANKMY2, MYCBP2, TBX2, SUPT4H1, EED, MAPKAPK5, MAPKAPK2, SAMD9,
LRRC14, LRRC10, EXOC3-AS1, SGF29, CCDC106, TTC21B, SPATA9, AP5Z1, AFG2A, NTMT2, FGFR1OP2, ARFRP1, KDM2A, TRAPPC9, TRAPPC8, TRAPPC1, TRAPPC3, TRAPPC4, TSLIG2, WDCP, C2orf42, FOXM1, GDAP2, GDAP1, ILDR2,
NADSYN1, GATD1, CDCA7, CDCA5, CDCA8, RSF1, SPRED1, SPRED2, RELB, KLK5, ZNF846, COPS8, COPS2, COPS6, COPS4, COPS5, ZNF593, ZNF599, FDFT1, FAM135A, IGF2, FBXL20, SSB, TEX15, THYN1,
NTF3, UGDH, TSEN54, CXADR, SLC75A1, GALNS, TTC17, TTC13, EPGN, SLC31A2, ZFP90, EGR1, DALRD3, INF2, PROK1, PTDSS1, PTDSS2, CNTD1, ZEB1, OBSL1, FBXO45, FBXO43, FBXO42, SFRP5, KIAA1217,
CEMIP, EPCAM, COL6A1, WBP1, TCEAL9, WBP4, KLK10, MORF4, C8orf82, LRRK1, MRPL10, MRPL17, MRPL18, SNCG, SNCB, RNF126, RNF125, RNF121, GPN3, NBN, NFKB1, NFKB2, SIAH1, PDZRN3, DDX24,
TWSG1, P2RX4, HSPBP1, RMDN2, RMDN3, DENND1C, DENND1B, DENND1A, DIS3, BAP1, ZCCHC10, RTL4, FBH1, FBXW10B, SLC45A4, PTGR1, IFRD1, CEP112, BPNT2, FZD10, CHKB, MRI1, MAPK1IP1L, DST, DSE,
PDAP1, SLC22A23, ZNF83, ZNF81, SCARF2, TRPC4AP, CCDC77, IMMP2L, NFATC2, NFATC4, GFER, CYP26B1, SRRT, VPS53, PVR, FAM219B, NRIP1, CDKN2AIP, OCIAD1, SH3GLB1, CHERP, HELQ, MYADM, TEKT5, KIAA0753,
SAFB2, SEC14L1, UPF1, KRT6B, IL13, IL15, EFHD2, ABHD12B, ZDHHC20, ZDHHC23, MS4A8, ZNF140, DNTT, ZNF146, MAGOH, SOD1, PKIG, NIT2, TYSND1, KANSL1L, LIAT1, ZFTRAF1, NUP155, MAPK3, THNSL1,
ZC3HC1, SYNPO, ALMS1, ATRNL1, MBTD1, CTCF, HSCB, ZNF426, ZNF428, CCDC186, NEDD8, P2RY11, SFR1, DAB2, WNT7A, CSRNP1, COX6C, BUB1, OGT, TMEM134, TMEM138, C19orf44, XK, ANKFN1, COQ5,
FCHO1, PNPO, LIMCH1, CLDND1, RIC8B, PHF8, WWC2, PHF6, PHF7, PHF2, RABAC1, C2CD4B, RPS26, RPS24, RPS23, RPS28, RPS29, ATRX, CHMP1A, PREB, PREP, C22orf46P, TTC9C, NOSIP, ENTPD5,
ENTPD1, SNAPC5, TNFRSF10A, ZFP14, PROCR, KIF3B, KIF3C, STAMBP, CGB8, CGB7, CGB2, EMP2, TMSB4X, SVBP, CCDC22, CCDC24, KCTD21, CIAO2B, CEBPZ, APBB3, BCLAF3, WDR7, WDR6, WDR4, SNX33,
SNX32, TRIM52, CCNDBP1, HSD17B1, ALDH3B1, PSKH1, PEBP1, CEP192, TNFRSF21, PROSER2, HTATIP2, SLX4IP, SLC29A2, SLC29A1, GNL3L, RFC4, RFC1, CBX8, CBX7, CBX6, CBX4, CBX3, CBX2, CBX1, ACADSB,
DNAJC15, SHOC2, ERCC1, ERCC2, ERCC4, KDF1, MRPS15, MRPS14, MRPS11, MRPS10, TMEM131L, PFKL, PRIMPOL, THOP1, CLEC4G, CLEC4E, SSR1, SSR3, CTTNBP2NL, KLHDC10, FASTK, B9D1, PAGE1, RPP25L, MBP,
PLAAT1, CKAP4, BCL2L1, ITSN2, NEGR1, FAM193B, AFAP1L1, SLAIN2, CPA2, CPA4, CLMB, ARG2, ABL2, BAIAP2L1, PLGRKT, TADA1, TADA3, CD55, SRP54, KDM8, SRA1, SPATA2, SPATA7, SPATA6, PTRH2,
CTBP2, MFSD11, GTF3C1, MFSD12, GAR1, FRAT2, SIGIRR, MTIF3, MTIF2, MIDEAS, AKNAD1, FAM20C, AGGF1, EEA1, NIPAL3, CHID1, AHCTF1, ARL2BP, CHM, RINT1, SERINC1, AJM1, KXD1, NPFFR2, ABTB2,
CIPC, TRADD, RPS6KB2, BUD13, OTUB1, NPTN, DCAF7, DCAF4, CNTNAP1, POLR3F, POLR3G, POLR3K, POLR3H, DNMT1, MTPAP, FOXJ2, CDK11A, SCRN3, SCRN1, TMEM205, KIAA1328, MPND, OAZ2, OAZ1, DVL2,
DVL3, ADAM2, EEF1D, IL20RA, RPL8, RPL9, RPL4, RPL5, RPL3, FEN1, SCD, TMEM65, TMEM68, UGT8, PAXBP1, ZNF628, ZNF622, APAF1, BRWD3, ACVR1, HOOK2, HOOK3, OARD1, ZSCAN12, ZSCAN16,
ENOX2, WDR41, WDR47, PTF1A, C5orf22, C5orf24, MKRN1, ACO1, MKRN3, MKRN2, C1orf159, CFAP107, LHFPL2, KIF21A, MCAM, PRKD1, PRKD3, ITM2B, KLF7, KLF5, KLF4, KLF9, MCTS1, REST, SFSWAP,
POU1F1, VPS25, ADNP2, ZNF540, ZNF543, MAP3K19, ZNF549, VPS29, RARB, NMT2, PHGDH, LRRIQ3, CEP15, TIGD4, KIAA1958, MRPS18C, MTREX, AMOTL1, DNAJC17, DNAJC13, DNAJC11, DNAJC18, EDF1, SUPT16H, SCML2,
IER3IP1, TPGS2, KIAA0319L, EVX2, PRAMEF12, EME1, PCNX4, PCNX2, METRN, HARS1, FIS1, ZMIZ2, RNFT1, ELOF1, MFHAS1, DHX15, DGCR8, ZNF782, ZNF787, ZNF786, RPP40, SMIM20, RHOT2, PGS1, UBE3B,
UBE3C, UBE3A, MTFR1, MTFR2, GLOD5, GLOD4, GCH1, CNKSR2, TBC1D19, TBC1D13, TBC1D16, TBC1D15, AUTS2, ELP1, ZBED4, DKC1, MXI1, SCFD1, FAM222A, FAM222B, MEN1, OTUD7A, OTUD7B, STAMBPL1, TTI1,
QSOX2, QNG1, KIF9, LAPTM4B, ESYT2, IFI44, EVA1A, EVA1B, EVA1C, PALM, LAYN, GPBP1, ANKRD13C-DT, DSCC1, PRSS8, RB1, MAT2A, PXMP4, COPS9, KLRB1, AQP4, GUCY1B1, BTNL8, RACK1, FHL1,
PAWR, RAD51B, COL21A1, TYMSOS, KCNS3, TP53BP1, ARHGAP42, DARS1, GLRX5, GLRX2, GLRX3, PIH1D2, PIH1D1, S100A11, S100A10, S100A13, S100A12, S100A16, KLHL8, MAMDC4, TCTN3, TCTN1, SYNE1, OTC, UBQLN1,
UBQLN4, DAPK1, ULK4, TNR, STK11, SV2A, GRB14, HSD17B13, BMAL1, HEATR5B, ARNT2, MYBBP1A, EFCAB7, RAD51AP1, PSMD5, PSMD1, PSMD3, PSMD2, DHDDS, COPS7B, SPIRE1, DKK3, SPIRE2, RABGGTA, KDM7A,
ADCY7, CEP350, YEATS2, RAD54L2, GANC, HDAC5, HDAC7, TMEM161A, KIAA1549L, CDT1, TRAPPC11, TRAPPC13, CST6, CSTA, CMC4, SRCAP, CEBPB, CEBPG, CRNN, TOMM40, EPB41L4B, CERS6, CERS5, CERS2, CERS3,
TFB2M, MAN1A1, MAN1A2, PRDM4, IKBKG, SYNC, MGME1, ZFAND2B, MAN2A1, SYN1, DDX60, C18orf63, MALT1, DNAH14, AHDC1, EDN1, EDN2, UBE2L6, KCNA6, PREX1, NOL4L, STON2, RGS14, RGS10, UTP3,
SAMTOR, TEX47, VANGL1, ANKAR, BTN2A2, BTN2A1, TTLL12, PLAU, PLAT, PMM1, ZNF701, ZNF707, ZNF706, DHX8, XPC, GTSE1, NSL1, DENND4B, PHLDA2, TIPRL, SMAD7, GOLPH3L, SMAD1, ERICH1, TCEA2,
TCEA1, CUEDC1, CUEDC2, PNN, CNPY3, APP, RFX7, RFX3, APC, TMEM179B, TARS2, IGFBP7, CLIC4, CLIC3, ZNF7, ZNF2, ZNF8, CDC5L, SBDS, NSUN5, NSUN6, BRDT, BRD8, BRD9, BRD4,
ZSCAN9, ZSCAN2, DNAJB12, DNAJB14, VILL, ATOSA, ATOSB, CFAP36, AKIRIN1, ASAP1, ASAP2, CSNK1G2, OLR1, SRRM3, TM2D2, TM2D3, OGFRL1, RSBN1, ARHGAP23, ARHGAP22, ARHGAP26, ARHGAP29, RBFA, C14orf93, IL4R,
DYNC1LI1, EFHC1, ABCG1, PKD2, ZNF133, ZNF134, KCNK6, SH3BGR, VWDE, MFGE8, DAZL, GTF2F2, ALPK1, MAU2, UBFD1, BIN1, TFG, CTNNBIP1, KIAA1549, LRRC40, LRRC42, LRRC47, FNDC9, PWWP2A, DRC12,
CCDC150, TASP1, PCED1A, CNTROB, PALM3, MANSC1, FCF1, ATP6V0A4, ATP6V0A1, ATP6V0A2, ATP5F1A, PODXL2, LLGL1, NANP, LMNA, BDH1, SPG11, MARCKS, TMEM109, SLC38A12, STAT6, COIL, CCM2, HLTF, KRT2,
KRT7, KRT8, DACT1, DACT2, TMCC1, TMCC3, SPTBN1, TFAP2A, TFAP2C, TFAP2B, SAMHD1, CRABP2, CHMP2A, RREB1, PHC1, PHC3, PHC2, ZNF367, GRK3, THAP12, VAX1, GP1BA, ALDH18A1, GLB1, PYCARD,
EIF5A2, UBE2D4, UBE2D2, UBE2D1, EDNRA, EDNRB, SAP130, APOB, APOO, VCF1, CCDC50, CCDC51, WASHC3, CCDC57, MIX23, NUFIP2, NUFIP1, FBXO34, FBXO33, MBOAT2, ALAS1, KIAA0513, CDCA7L, APBA2, MORC2,
MORC4, GPATCH2L, RAI1, LGALS3BP, TTBK2, ZNFX1, MAGEF1, HYLS1, DFFA, MRPL42, MRPL40, MRPL47, MRPL44, TRIP6, NEK4, NEK2, NEK8, NEK9, DHPS, CCDC8, STBD1, LAGE3, STAB2, TRMT2A, IMPACT,
AURKA, AURKB, ACADVL, CHN1, AXL, CAV1, SKAP2, SKAP1, MRPS26, MRPS25, MRPS23, JMJD4, ZHX2, MEMO1, PHOSPHO2, ZNHIT3, ZNHIT1, STK11IP, NFS1, FBXL3, DEK, MANEA, LRP5L, GBA2, ESAM,
ERMN, DMAC2L, ATP5PF, ATP5PD, ATP5PO, MPZL3, MPZL1, MAGEA11, MET, NHERF2, CLP1, DTWD2, DTWD1, CPD, CPE, CPQ, HHIP, KRT18, ZFP69B, TM9SF3, SPATS2L, NGFR, ACAA2, SUFU, PLA2G4A,
CMTM3, CMTM1, CMTM6, CMTM4, NDUFA12, NDUFA13, SIPA1L3, ALDH1L2, GNG2, RASGEF1A, SMYD4, TRDMT1, CLK2, CLK3, TMEM150A, MTO1, ACVR2B, LYSMD4, OMG, C11orf68, JHY, HSF1, KPNA6, KPNA3, KPNA2,
KPNA1, B4GALT3, SULT2B1, MTCL2, DOHH, CHAC2, ZMYND10, ZMYND11, ZMYND19, KRTAP25-1, PBXIP1, LIG4, NAV3, NAV2, LIG1, LIG3, MRM3, ZKSCAN1, ZKSCAN8, TMEM182, TMEM181, SLC68A1, TMEM187, TMEM186, TAF6,
TAF4, HMOX1, HMOX2, FNIP2, PSMA3, PDCD7, PDCD4, PRUNE1, RIOX2, ARFGEF2, RPIA, ITPRID2, MACO1, TMEM53, ZNF674, ZNF672, ZNF670, SNN, ACLY, MGST2, MGST1, LSR, LSS, PRSS54, LIN28A,
FOXO1, ARL11, ANGEL2, DHRS7B, MANBAL, EIF4E2, WDR70, WDR75, WDR74, WDR77, PRPF3, PRPF6, PCF11, ZFP69, ZFP64, ZFP62, C5orf15, CZIB, CALML5, CALML4, CREM, PDGFRB, RELCH, FAM234B, PCIF1,
NDOR1, AGRN, RABL3, PACRGL, RUFY1, RUFY3, RUFY2, TRIM24, TRIM25, TRIM21, TRIM22, PPDPF, DNAJC28, BAG1, UTP11, ATXN10, RAP1GAP2, ECM1, NAP1L4, NAP1L5, ABHD2, ABHD3, ABHD5, TWF1, TWF2,
AKAP11, GTF3A, AGO4, FAM120B, FAM120A, MAPK12, FZD1, FZD3, ASH1L, PICK1, MRTO4, LPXN, NUP43, ZNF654, TARBP2, PPCS, TBC1D20, ZNF382, C1RL, WDFY3, ANKRD37, SLF1, ANKRD39, MECR, AK9,
TBCC, TBCA, BCKDK, EXOSC1, EXOSC7, EXOSC4, TULP3, INCENP, SKP2, SKP1, LRRFIP2, SUN3, SEC11C, OMA1, PCYT1A, C5AR1, PRRX1, TNRC6A, CARD6, ERP29, ARHGEF2, ADIRF, BMP2K, MAEA, CDH2,
CACFD1, FAM53A, AHCY, PARL, DDX6, ZNF211, SLC7A5, SLC9B2, IPO8, IPO9, IPO4, STOX1, SHLD1, GABPB2, GABPB1, PAQR7, FADS3, CMPK1, CMPK2, PLOD1, ALDH6A1, NR2E1, DUS4L, JPH1, TYK2,
SLITRK5, PAPPA, PIK3C2A, LDAH, CEP70, CEP72, TANK, DLG3, SMG9, GREB1L, PELO, POTEJ, POTEI, POTEF, ARMCX6, ARMCX5, ARMCX4, CGGBP1, SF1, VPS9D1, PAFAH1B1, PAFAH1B2, STARD13, STARD9, BLVRB,
CERCAM, SHLD2, NAE1, TBCEL, PUS1, PUS3, ETS1, CHRM1, GLRX, MMP9, MMP2, TRAPPC2L, NGDN, IRF2BP2, IRF2BP1, IRF2BPL, USP38, USP31, SHMT1, USP37, PPFIBP1, KIF26B, SAAL1, BLTP3A, UBAP2L,
TNRC18, REV1, CTNND1, ZNF532, QSER1, SMOX, NPAS3, NPAS2, AP4E1, SNRNP40, PURB, C18orf54, CCDC28A, FSTL5, FSTL3, FSTL1, GSK3A, GSK3B, MSTO1, ZBTB1, AKR1A1, RNF220, MED31, CASC3, HECW2,
FGF13, TFAM, TMX4, TMX1, DAZAP1, CDC42SE2, APRT, LACTB, PUM2, RAD1, ZC3H8, ZC3H3, CIAO2A, ERAL1, APOL2, APOL1, DDX10, RPP14, URGCP, SMAGP, XYLT2, C4orf33, PDE5A, ITPK1, COMTD1,
MXD1, ASL, LAMP2, DUT, RPRD1A, CIAO1, PARP4, TRPM4, TRPM7, TRPM2, PARP1, EPN2, BCAS4, CD83, CD82, ZBED5, ZBED8, SCAND3, GALNT11, GALNT18, LIMK1, AFG3L2, KIAA0825, PTBP2, MYG1
